Organism: Homo sapiens
Source: Harmonizome dataset DisGeNET Gene-Phenotype Associations
Set type: phenotype
Association: gene-phenotype associations curated from genetic association studies
Measurement: genetic association by data aggregation from genome-wide association and other genetic association studies

Genes (31):
H6PD, PPARG, STUB1, CAVIN1, SNRPN, CYP17A1, FOS, AGPAT2, MSH5, RPS6KA3, CIDEC, CAV1, FANCM, GNAS, FSHB, PRLR, NR3C1, NPAP1, AKT2, AIP, MKRN3, CISD2, PLIN1, NDN, BSCL2,
LIPE, MAGEL2, HERC2, ERCC6, LHB, USP8

Gene list: Oligomenorrhea
Infrequent menses (less than 6 per year or more than 35 days between cycles). (Human Phenotype Ontology, HP_0000876)
Link: https://www.disgenet.org/browser/0/1/0/C0028949
